Organism: Arabidopsis thaliana
Source: Gene Ontology annotations
Aspect: biological process
Evidence codes: IEA electronic annotation; IMP mutant phenotype

Genes annotated directly (2):
- AT1G18910 (zinc ion binding protein): acts upstream of or within, IMP PMID:31413196 | involved in, IEA
- AT1G74770 (zinc ion binding protein): acts upstream of or within, IMP PMID:31413196 | involved in, IEA

GO term: iron ion import across plasma membrane
The directed movement of iron ions from outside of a cell, across the plasma membrane and into the cytosol.
Identifier: GO:0098711
Synonyms: iron ion import into cell
Parent terms: is a iron import into cell; is a iron ion transmembrane transport; is a inorganic cation import across plasma membrane
